Gene list: Bone Marrow-L2-Conventional Dendritic Cell 1
Species: Homo sapiens
Database: Enrichr library Azimuth 2023
Set type: marker genes of a cell type
Resource: https://azimuth.hubmapconsortium.org/

Genes (9):
XCR1, TACSTD2, CADM1, LGALS2, DNASE1L3, CLNK, WFDC21P, CLEC9A, BATF3
